Organism: Rattus norvegicus
Source: SMPDB, Enrichment Map gene sets
Note: members projected from human orthologs

Genes (10):
Cyp11a1, Cyp11b3, Cyp21a1, Hsd3b1, Cyp11b2, Hsd11b1, Cyp17a1, Hsd11b2, Akr1d1, Akr1c1

Pathway: Adrenal Hyperplasia Type 3 or Congenital Adrenal Hyperplasia Due to 21-Hydroxylase Deficiency
Identifier: SMP0000373
